cfdna
Homo sapiens, Harmonizome dataset GeneRIF Biological Term Annotations

Set type: biological term
Association: gene-biological term associations from literature-supported statements describing functions of genes
Measurement: association by literature curation

Genes (8):
SOX17, PCDH10, BRMS1, BRAF, NFE2L2, TP53, PIK3CA, ERBB2
